Organism: Homo sapiens
Source: Harmonizome dataset COMPARTMENTS Curated Protein Localization Evidence Scores
Set type: cellular component
Association: protein-cellular component associations by integrating evidence from manual literature curation
Measurement: association by literature curation

Genes (786):
GEMIN6, RBBP7, CSTF2, SETD1A, SETD1B, RPRD2, KLHL20, CREB3, NUDT21, TBP, LAS1L, YEATS4, U2AF2, NELFB, RBBP5, USPL1, GEMIN4, GEMIN5, MCRS1, EIF3E, CENPS, PEX2, MLLT3, MLLT1, NXF1,
NXF2, NXF3, MIER1, RBBP4, NELFA, NELFE, XPO1, NFE2, NSMCE2, ATR, CIRSR, AKAP17A, POLR1C, NHP2, ELL3, ELL2, SAP18, SRY, SRSF2, TP53, KAT2A, KAT2B, MSL1, DPY30, TAF5L,
MED1, MED4, MED8, E2F6, HINT1, PTEN, TCF3, PITX2, SNRPC, TOPORS, DGKQ, EIF4A3, TRRAP, POLR2L, SMNDC1, TRIM22, PSPC1, WDFY3, IFI16, POLR2B, USP22, POLR2C, POLR2A, POLR2F, SP100,
DDX1, PCF11, PRPF6, TAF7, TAF6, TAF5, TAF4, TAF3, TAF2, TAF1, TAF9, POLR2K, FIGLA, POLR2H, PRPF3, POLR2I, ZNF217, POLR2G, DDX39B, GCM1, MED23, RPRD1A, RPRD1B, NONO, TRIM69,
ZBTB16, MBD1, ANKRD2, TIMM50, MSL3, FAAP20, CCNH, ZC3H8, GEMIN7, ACTB, POLR2D, POLR2E, SUB1, SUPT7L, TBL1X, PIN1, MAX, TAF6L, ZBTB1, MED30, INO80C, CASC3, PIAS2, TAF1B, KAT8,
KAT5, KAT7, ASCC1, ATXN7L3, SENP3, FTO, DMAP1, PPP1R8, TERT, NAA15, GFI1, HINFP, POLR3GL, MTA2, THAP7, CBY1, CPSF7, CPSF6, CPSF4, CPSF3, CPSF2, CPSF1, MAGEA2, CXXC1, ISG20,
SON, SUZ12, RBM4, ALYREF, RNPS1, RCHY1, HMGA1, APEX1, KMT2B, KMT2A, KMT2E, PML, THRAP3, WT1, LMO4, LRCH4, OGG1, NCOR2, MED18, MED17, MED7, WTAP, KDM6A, CIITA, ACIN1,
EP400, EPC1, MED11, MED12, MED13, MED14, SQSTM1, MED16, NCOR1, TRIM16, SRSF1, RBM11, MED27, MED24, MED22, CORO2A, STK38, PHF5A, MED20, MED21, SNF8, BRPF3, BRPF1, SP3, RBM14,
RCOR1, SRSF6, EZH1, EZH2, KANSL3, KANSL2, KANSL1, RBM39, TP53INP1, TP53INP2, FRG1, RAD51, ELF4, STRA13, MED29, SMN1, SMN2, DYRK1A, DAXX, IKBKE, UBE2I, PPARGC1B, RNF4, RNF2, PPARGC1A,
ATXN2L, PELP1, SINHCAF, RUVBL1, RUVBL2, AFF1, DDX20, WDR82, WRAP53, ELL, CTR9, PRPF31, EPAS1, CHD4, CHD8, MTDH, CDC73, BRF1, CDK12, CDK13, DDX42, RPAP2, KAT6A, KAT6B, PAF1,
MKNK2, MAPK7, SUPT4H1, EED, SGF29, RELA, TAF10, TAF11, TEX10, PATL1, MLXIPL, RBM25, CREBBP, INSM1, ASH2L, ZMYM2, CRNKL1, SUPT5H, ZPR1, BLM, MED26, SKIC8, ACTL6A, TDP2, RBM27,
GPS2, TAF12, TAF13, SNAPC4, APBB1, WDR5, PSKH1, HCFC1, CBX4, METTL3, ERCC2, ERCC3, FYTTD1, CASP8AP2, LSG1, TADA1, ATRX, SKI, CHTOP, WBP4, MORF4, NBN, CCND1, LSM10, DDX3X,
SMC6, AEBP2, SMC5, OGT, FOXE3, ZNF350, TADA3, NSRP1, XRCC6, ZNF224, BACC1, ELP4, ELP3, ASXL2, HIRA, MMS19, NOC3L, EAF1, EAF2, JADE1, FOXF2, MGA, PAXIP1, USP7, OIP5,
AK6, UBN1, PHF12, NACC1, PIP5K1A, SATB1, PHAX, BAGE3, SAP30, TGS1, ANKS1B, JADE2, RDM1, MEAF6, NCOA6, SF3B1, TAF9B, FANCG, FANCE, FANCC, FANCB, FANCA, FANCM, FANCL, AFF4,
AFF2, PHF20, RLIM, GTF2H4, NXF2B, ZFHX3, TRIM8, NFYC, NFYB, NFYA, SKIL, JADE3, CWC22, ERCC6, GTF2H3, GTF2H2, GTF2H1, RPAIN, HDAC2, LEO1, PNN, CHFR, CDK9, MECOM, CDC5L,
PAGR1, BRD8, CDK8, BRD1, CDK7, CDK2, SRRM1, TCEA2, PLRG1, SMAD3, HDAC5, HDAC6, HDAC9, HDAC8, HDAC11, HDAC10, FANCF, JAZF1, ZC3H14, RTF1, TBL1XR1, TOP3A, SUPT3H, SRRM2, ICE1,
POLDIP3, SAP130, ING4, MORC3, NEK6, PYHIN1, SARNP, TBPL1, SUMO2, SUMO1, CLK2, CLK3, SIN3A, MSL2, ING5, RREB1, ICE2, CSNK1A1, ZNF473, ENY2, DEPDC1, MAGEA2B, NPAT, ING3, COIL,
SPTBN4, ING2, RPA1, RPA2, POLR2J, CREBRF, ALKBH5, POLR3H, URI1, EEF1G, SCX, TOPBP1, NELFCD, MYO6, REST, PHF21A, TAF8, FAAP24, SART3, POLR3A, POLR3C, HIPK2, PPP1CA, PPP1CC, PPP1CB,
CHEK2, RECQL5, THOC1, GAR1, POLR3F, POLR3G, POLR3D, POLR3E, POLR3B, HSPA1B, HDAC3, GATAD2A, RFWD3, COP1, RB1, SPOP, DAPK3, CCNT1, SF3A3, HDAC1, TADA2A, HSPA1A, DKC1, ELP1, GCOM1,
MEN1, MNAT1, GATA1, GTF3C3, PLCB1, SLU7, HES6, SRSF3, LEF1, IVNS1ABP, SFPQ, POLR1G, ATPAF2, SUDS3, NHLH2, N4BP1, SRSF5, PARK7, CLOCK, KAT14, MBIP, U2AF1, SOX2, RBBP8, SOX17,
E2F1, ARID4A, SIX1, SART1, HEY2, GTF3C2, MBD3, SPRTN, LDB1, USF1, LMO2, INTS8, PRPF19, HCLS1, HDGF, MLIP, MED6, HAX1, GTF2A2, GTF2A1, FBL, POU5F1, TTF2, HNRNPM, PPIH,
MAP3K7, POLE4, INTS9, INTS4, INTS5, INTS6, INTS7, INTS1, INTS2, INTS12, TENM1, TENM2, INTS10, BASP1, CTBP1, PARP1, CTBP2, FOXH1, HDAC4, GFI1B, GTF2F1, AKIRIN2, AHR, SUPT20H, TADA2B,
SMAD2, BMAL1, RGS14, POLE3, ZFPM1, NUFIP1, SMARCE1, NPAS2, GTF3C1, GTF3C6, NOP58, GTF3C5, GTF3C4, FBLL1, TFIP11, PRPF4, ELANE, PTF1A, PRKDC, YEATS2, CSNK2A1, PRDM16, KDM1A, SPEN, NAA16,
PMF1, NACC2, BEX1, GLIS2, RSRC1, FOXF1, EFTUD2, TFAP4, INTS3, CHD5, INTS11, TAL1, NR6A1, HIF1A, JARID2, PQBP1, MEF2C, HOXA11, CTNNB1, SIRT1, CHD3, ELP2, DR1, SMAD4, TCF7L1,
TCF7, CBX5, TCF7L2, NKX2-5, MYOD1, MYOG, POLR3K, RFX3, RARG, POLR1D, TCF4, ZCCHC12, HAND2, TP73, TP63, LHX3, ALX4, RCOR2, ALX1, YWHAB, MAML2, SEM1, KLF4, MAML3, MAML1,
GSC, GLI2, TEAD3, SALL1, BCL11A, CCNL1, HR, ARNT, ARNT2, RUNX2, ERCC4, TBX5, ZNF496, GTF2A1L, ABT1, WBP11, HOXA10, PROP1, YAP1, TDG, TBX2, GLI3, ZNF335, CREG1, MTF2,
ZEB1, NFATC1, ERCC1, RBL1, GATA6, KANSL1L, FOS, HNF1B, POU2F3, NFATC4, RBL2, HELT, TAF7L, GTF2E2, RING1, PHF19, TAF1L, BARX2, TAF4B, ZNF830, SATB2, ELOB, HOXB13, LIN9, TAF1A,
RBPJL, LDB2, MEIS1, SRA1, SUMO3, NRIP1, E2F5, ETV3, MED28, CREB1, PBX2, PBX3, ECSIT, AJUBA, PBX1, E2F7, LBX1, C1D, CRTC1, PCGF2, MED9, PITX1, MED13L, PKNOX1, EYA3,
MAFB, SNAI3, DEAF1, ARID5A, ZNF768, NR4A1, RBPJ, RNF6, PDLIM1, BSX, TBX15, REL, NR2C1, EP300, MED10, EPC2, MED15, MED19, LIN37, SENP2, ATF1, HIPK3, HIPK1, YY1, FIP1L1,
WWTR1, CRX, DACH1, BMAL2, MTA1, ATF5, ATF4, SKOR1, E2F4, HDAC7, ONECUT3, MSX2, MSX1, MTOR, RIOX2, CREM, POU3F2, POU3F1, NR2E3, PUS1, ETS1, CLP1, PHC1, SMAD9, SMAD5,
SMAD6, SMAD7, SMAD1, DMBX1, RERE, BRD4, CDK4, GTF2F2, TFAP2D, JUN, NPAS4, TOLLIP, HOXD12, LIN52, FAAP100, SS18L1, TCF12, ASCL3, ZZZ3, NOLC1, E2F8, E2F2, MED12L, MRGBP, MED31,
TFDP3, TFDP2, MBD2, TFDP1, ANKRD1, CCNC, TLE1, PIAS1, NKX2-1, CDX2, E2F3

Gene set: nucleoplasm part
Any constituent part of the nucleoplasm, that part of the nuclear content other than the chromosomes or the nucleolus. (Gene Ontology, GO_0044451)
